# autosomal recessive Segawa syndrome

Organism: Homo sapiens
Source: Rat Genome Database disease ontology annotations
Evidence codes: EXP inferred from experiment; IAGP association of genotype and phenotype; ISS sequence or structural similarity

A dystonia that is characterized by onset in infancy of dopa-responsive dystonia and that has material basis in homozygous or compound heterozygous mutation in the tyrosine hydroxylase gene (TH) on chromosome 11p15.

Genes annotated directly (2):
- TH (tyrosine hydroxylase): EXP from CTD PMID:8528210; IAGP from ClinVar; IAGP from OMIM; 34 more
- GCH1 (GTP cyclohydrolase 1): IAGP from ClinVar; IAGP from ClinVar PMID:10987649; IAGP from ClinVar PMID:12112113; 1 more

Identifier: DOID:0051059
Synonyms: autosomal recessive DOPA-responsive dystonia; Dystonia, Dopa-Responsive, With Or Without Hyperphenylalaninemia, Autosomal Recessive; infantile parkinsonism, autosomal recessive; Segawa Syndrome, Autosomal Recessive; TH-deficient dopa-responsive dystonia; TH-deficient DRD
Parent terms: is a autosomal recessive disease; is a dystonia
